Relations of Homo sapiens USP32 in curated interaction databases, through Pathway Commons

USP32 interacts with ABCD3 (IntAct/BioGRID) [PMID 19615732]; ABCF3 (BioGRID) [PMID 33961781]; ALDH3B1 (IntAct/BioGRID) [PMID 28514442, 33961781]; ANKFY1 (BioGRID) [PMID 33961781]; ANKHD1 (BioGRID) [PMID 33961781]; ANKRD29 (IntAct/BioGRID) [PMID 32296183]; AQP9 (BioGRID) [PMID 33961781]; ATG9A (BioGRID) [PMID 34369648]; B3GAT1 (BioGRID) [PMID 34079125]; BAG6 (IntAct/BioGRID) [PMID 26496610]; C3orf52 (BioGRID) [PMID 33961781]; CAND1 (IntAct/BioGRID) [PMID 21145461]; CD83 (IntAct/BioGRID) [PMID 28514442, 33961781]; CDK1 (IntAct/BioGRID) [PMID 19615732]; CHUK (BioGRID) [PMID 33961781]; COASY (BioGRID) [PMID 33961781]; CUL3 (IntAct/BioGRID) [PMID 21145461]; CX3CL1 (BioGRID) [PMID 33961781]; DIS3 (BioGRID) [PMID 33961781]; DISC1 (IntAct) [PMID 31413325]; DNAAF5 (BioGRID) [PMID 33961781]; DVL2 (BioGRID) [PMID 33961781]; DYRK1A (IntAct) [PMID 35914814]; EEF1AKMT3 (BioGRID) [PMID 33961781]; EFNB1 (BioGRID) [PMID 33961781].
USP32 interacts with EIF2AK2 (BioGRID) [PMID 33961781]; ENTPD7 (IntAct/BioGRID) [PMID 28514442, 33961781]; EPHA7 (IntAct/BioGRID) [PMID 35384245]; ERP44 (IntAct/BioGRID) [PMID 19615732]; ESR2 (BioGRID) [PMID 29509190]; FARSA (IntAct/BioGRID) [PMID 19615732]; FBXO32 (BioGRID) [PMID 33462405]; FDFT1 (IntAct/BioGRID) [PMID 28514442, 33961781]; GAPVD1 (BioGRID) [PMID 33961781]; GJD3 (BioGRID) [PMID 34079125]; GTF2I (BioGRID) [PMID 33961781]; HDLBP (BioGRID) [PMID 33961781]; HIGD1A (IntAct) [PMID 19615732]; HRAS (BioGRID) [PMID 30639242]; HSCB (IntAct) [PMID 24606901]; HSPA12A (IntAct/BioGRID) [PMID 28514442]; HSPA14 (BioGRID) [PMID 33961781]; HTT (IntAct) [PMID 32814053]; IKBKG (BioGRID) [PMID 33961781]; KCNE3 (BioGRID) [PMID 33961781]; KRAS (BioGRID) [PMID 30639242]; KRT18 (IntAct/BioGRID) [PMID 19615732]; KRT19 (IntAct/BioGRID) [PMID 19615732]; KRT8 (IntAct/BioGRID) [PMID 19615732]; LAMP1 (IntAct/BioGRID) [PMID 29568061].
USP32 interacts with LAMP2 (BioGRID) [PMID 34079125]; LAMP3 (BioGRID) [PMID 34079125]; LAMTOR1 (BioGRID) [PMID 34079125]; LRRC47 (IntAct/BioGRID) [PMID 19615732]; MANSC1 (IntAct/BioGRID) [PMID 28514442, 33961781]; MAPK8 (BioGRID) [PMID 33961781]; MAPRE2 (BioGRID) [PMID 33961781]; MEOX2 (BioGRID) [PMID 32296183]; MID1IP1 (BioGRID) [PMID 33961781]; MRPL39 (IntAct/BioGRID) [PMID 19615732]; MTNR1A (IntAct/BioGRID) [PMID 26514267]; MYC (BioGRID) [PMID 35013218]; NAB2 (BioGRID) [PMID 33961781]; NCK2 (IntAct/BioGRID) [PMID 32296183]; NFKB2 (BioGRID) [PMID 33961781]; NME4 (IntAct/BioGRID) [PMID 28514442, 33961781]; NRAS (BioGRID) [PMID 30639242]; OXSR1 (BioGRID) [PMID 33961781]; PCNA (IntAct) [PMID 26030842]; PDXDC1 (BioGRID) [PMID 33961781]; PPP4R1L (BioGRID) [PMID 33961781]; PTPN1 (BioGRID) [PMID 33961781]; RAB11A (BioGRID) [PMID 34079125]; RAB35 (BioGRID) [PMID 36725886]; RAB6B (IntAct/BioGRID) [PMID 28514442, 33961781].
USP32 interacts with RAB7A (BioGRID) [PMID 34432599]; RAB9A (BioGRID) [PMID 34079125]; RAP1B (IntAct/BioGRID) [PMID 26496610]; RBCK1 (BioGRID) [PMID 23105109]; RDH11 (BioGRID) [PMID 33961781]; RGL3 (BioGRID) [PMID 33961781]; RHOB (BioGRID) [PMID 34079125]; RIGI (BioGRID) [PMID 32513696]; RIN1 (BioGRID) [PMID 33961781]; RNF144A (BioGRID) [PMID 23105109]; SLC31A1 (BioGRID) [PMID 33961781]; SMC1A (IntAct/BioGRID) [PMID 19615732]; SNX3 (BioGRID) [PMID 33961781]; SORT1 (IntAct/BioGRID) [PMID 26496610]; SRC (BioGRID) [PMID 33961781]; SYNCRIP (IntAct/BioGRID) [PMID 26496610]; TGOLN2 (IntAct/BioGRID) [PMID 29568061]; TNIK (IntAct) [PMID 31413325]; TNIP2 (BioGRID) [PMID 27609421]; TPCN2 (IntAct/BioGRID) [PMID 28514442, 33961781]; TRIM25 (BioGRID) [PMID 29117863]; TRIM3 (IntAct/BioGRID) [PMID 32296183]; TRIM46 (BioGRID) [PMID 23105109]; TRIM67 (BioGRID) [PMID 36215168]; TRIM74 (BioGRID) [PMID 23105109].
USP32 interacts with TRIP12 (BioGRID) [PMID 33961781]; TRIP13 (IntAct/BioGRID) [PMID 19615732]; TTLL12 (BioGRID) [PMID 33961781]; TUBA1A (IntAct/BioGRID) [PMID 19615732]; UBC (BioGRID) [PMID 28190767, 29576527]; UBXN1 (IntAct/BioGRID) [PMID 19615732]; UBXN6 (BioGRID) [PMID 33961781]; USP15 (BioGRID) [PMID 28276505]; USP32P2 (BioGRID) [PMID 19615732]; USP4 (BioGRID) [PMID 19615732]; USP6 (IntAct/BioGRID) [PMID 19615732]; VCPIP1 (BioGRID) [PMID 33961781]; VIRMA (BioGRID) [PMID 29507755]; VPS35 (IntAct/BioGRID) [PMID 19615732]; YWHAB (IntAct/BioGRID) [PMID 19615732]; ZDHHC17 (IntAct/BioGRID) [PMID 24705354].